# mitochondrial inner membrane peptidase complex

Organism: Candidozyma auris
Source: Gene Ontology annotations
Aspect: cellular component
Evidence codes: IEA electronic annotation

Protease complex of the mitochondrial inner membrane, consisting of at least two subunits, involved in processing of both nuclear- and mitochondrially-encoded proteins targeted to the intermembrane space.

Genes annotated directly (1):
- CJI97_002046: part of, IEA

Identifier: GO:0042720
Synonyms: mitochondrion inner membrane peptidase complex
Parent terms: is a inner mitochondrial membrane protein complex; is a serine-type endopeptidase complex
